Organism: Homo sapiens
Source: Enrichr library Rummagene transcription factors
Set type: gene sets mined from supplementary tables of open-access papers
Resource: https://rummagene.com/

Genes (37):
- ARHGAP33 (Rho GTPase activating protein 33)
- UBR1 (ubiquitin protein ligase E3 component n-recognin 1)
- DHX34 (DExH-box helicase 34)
- FGF12 (fibroblast growth factor 12)
- LIMD2 (LIM domain containing 2)
- APBB3 (amyloid beta precursor protein binding family B member 3)
- NFAM1 (NFAT activating protein with ITAM motif 1)
- AACS (acetoacetyl-CoA synthetase)
- CXCL17 (C-X-C motif chemokine ligand 17)
- TAS2R38 (taste 2 receptor member 38)
- DUSP14 (dual specificity phosphatase 14)
- CGN (cingulin)
- RAB3C (RAB3C, member RAS oncogene family)
- MPZL1 (myelin protein zero like 1)
- ADAM21 (ADAM metallopeptidase domain 21)
- DDX52 (DExD-box helicase 52)
- ZFYVE19 (zinc finger FYVE-type containing 19)
- CLEC12A (C-type lectin domain family 12 member A)
- CD40LG (CD40 ligand)
- COL16A1 (collagen type XVI alpha 1 chain)
- RAC3 (Rac family small GTPase 3)
- ANKRD40CL (ANKRD40 C-terminal like)
- RALB (RAS like proto-oncogene B)
- SPON1 (spondin 1)
- NEFH (neurofilament heavy chain)
- CLIP1 (CAP-Gly domain containing linker protein 1)
- H2BC5 (H2B clustered histone 5)
- DEFB118 (defensin beta 118)
- GATA4 (GATA binding protein 4)
- IER3IP1 (immediate early response 3 interacting protein 1)
- CALHM4 (calcium homeostasis modulator family member 4)
- HSPA2 (heat shock protein family A (Hsp70) member 2)
- GFRA4 (GDNF family receptor alpha 4)
- GPM6B (glycoprotein M6B)
- RGL2 (ral guanine nucleotide dissociation stimulator like 2)
- STAT5A (signal transducer and activator of transcription 5A)
- AHSP (alpha hemoglobin stabilizing protein)

Gene list: PMC3470785-NIHMS377161-supplement-3.pdf-73-KLF11 KLF11
Study: PMC3470785
